ZNF181 (zinc finger protein 181)
Homo sapiens, ChEA3 tissue library, skin

Content: genes co-expressed with the factor in samples of this tissue

Co-expressed genes (300):
RP4-718P11.1 AC018880.2 GYPB CTD-3193K9.1 VTI1BP2 RPL5P31 RP3-343K2.4 RP11-100G15.10 TPTE2P3 RP11-445O16.2 PGAM3P RBMX2P5 OR2H2 SRIP3 PPIAP24 CTD-2552B11.3 RP11-409C19.2 RP3-329A5.1 AC009303.3 KRT8P39 RPS24P1 TAS2R39 RP11-38O23.3 RP11-415K20.1 RP11-374M1.7
ZNF529 RP11-58C22.1 CDC42P3 ZNF101P2 RP11-144G6.13 VDAC1P1 CTD-3105H18.4 DEFA7P PRDX2P1 CYCSP12 TMOD1 MTCO1P51 RSL24D1P5 AC064850.4 SCDP1 RP11-195C7.3 TAF9P1 TAF9P2 CTB-152G17.5 ST13P21 RPS23P2 AC010240.2 RIN2 CTD-2349P21.1 RP1-144F13.4
SRP68P1 RP1-181J22.1 HSD17B11 RP11-611O2.2 RP11-755J8.1 RP11-190G13.4 RP11-97C18.1 ZNF836 RP11-510I6.2 RP11-297K7.1 RP11-555K2.2 PIGW HIGD1AP10 AC007064.22 CTB-162E12.1 RP11-322A17.1 RP11-90E9.1 CXXC1P1 RP3-486D24.1 NAALADL2 C5orf22 RPL9P31 GTF2F2P1 PGGT1BP1 FOSL1P1
ZNF669 SEPTIN7 HNRNPFP1 SEPHS1P1 RPL18AP14 RP11-463O9.1 AC104843.3 C16orf86 RP11-89B16.2 LINC02881 RP11-343C2.9 AC013267.1 RP11-488L18.1 OR2T3 PCMTD2 CYP51A1P2 ZFP1 TRIM68 DCUN1D1 PHF5AP1 S100PBP SETMAR RP5-1056L3.3 LRRC25 ACTG1P21
RP11-162A23.5 MTCO1P17 AC213203.1 HMGB1P13 AC097523.3 RP11-45J1.1 RPL21P133 RP13-88F20.1 SEPTIN7P6 RP11-449L13.2 RPL7P8 AC002310.13 SEPTIN7P4 TUBA3E MAP3K7 ABCC6P1 EEF1A1P34 RPS26P52 CPSF4L HOXA13 UBE4A RPL23AP48 SYNJ2BP HEATR6 C9orf153
AC011753.6 HTR5BP RPL21P7 MRPS31P5 PPIAP21 PIGUP1 RP11-478C6.5 RPL36AP15 RP11-401E5.2 GLULP6 RP11-151F5.2 RP11-561C5.7 RPL5P33 ZNF233 RP5-1118D24.2 MCM9 AC016724.6 EEF1A1P3 BTBD10P1 WTAPP1 CTD-3105H18.14 PTEN AC006445.7 CNN2P6 RP11-139E19.2
TRIM39-RPP21 BX255923.2 RP11-810O3.2 HNRNPCL2 AC009274.6 NACAP5 GK GAPDHP76 RHEBP1 AC108039.3 SETP11 FNTAP1 RP11-25H11.1 CFHR2 RPL7P36 GLDN RPS26P34 RP11-643G16.4 ZNF438 RP11-95I19.1 MTCO2P17 AC019084.7 ARL6IP5 SNAP25 RP11-313I2.6
RPL3P5 POGLUT1 UBE2Q2P8 ARID5B AC010878.3 RPL5P27 RP11-570G20.1 MLLT3 PPIAL4D CASP1 RPSAP66 ARF4P1 CTBP2P5 RP11-302I18.1 PHB1P16 MRPL57P3 RPL7P54 GAPDHP75 BCLAF3 AP000436.4 PDCL CTTN RPL12P34 TULP2 MORF4L1P1
IFT54 RP3-467N11.2 RP11-75A9.3 LIMS4 SRP54-AS1 CTD-2158P22.1 CTD-2542C24.14 TMEM52B RPL7P50 YWHABP1 RP11-606P2.1 RP11-254A17.1 RP11-555K12.2 C1GALT1C1L RP11-544A12.5 RP11-337A23.5 POLR2CP1 RP11-319C21.1 RP11-405A12.1 RP11-25J3.2 RP11-525E9.1 REV3L GAPDHP23 CTA-246H3.11 ENPP7P8
RND3 RPL5P1 RPL19P21 DFFB SLC35A5 RO60 RPSAP49 RP11-118H4.1 FKBP4P1 AC079834.1 RPL27AP5 TRMT5 HCFC2 ELOBP4 RPL5P21 RPL7P51 MTND4P26 AC108868.3 KLKP1 TENT5C DYNC2H1 SHMT1P1 SNRPEP6 NMT2 PNPLA8
KLHL24 LINC02572 RP11-247I13.3 ZNHIT1P1 AMY1B WDR82P1 AMY1A BNC2 GGNBP1 RP11-33B1.1 THAP6 RP11-553P9.1 RP11-113D6.10 CCNG1 C2CD4A RP11-439L8.2 SIKE1 CTD-2124B8.2 SPACA3 HNRNPCL4 SUMO2P17 CTD-3131K8.1 UQCRHP2 RP11-1036F1.1 RP11-798G7.4
OMA1 RP11-146N23.1 RPL34P18 WNT2B RP11-253E3.1 EI24P2 RP11-995C19.2 DNAJC19 TTLL7 CTD-2301A4.3 DLD AC067945.3 RP11-84H6.1 INSL6 PCDHGA6 YPEL1 RPS15AP17 RPL5P29 GS1-259H13.13 GYPA RP11-481K9.4 RP11-241F15.1 RP11-278L15.6 RP11-362F19.2 HMGN2P25
